Organism: Homo sapiens
Source: ChEA3 tissue library, liver
Content: genes co-expressed with the factor in samples of this tissue

Co-expressed genes (300):
PER3, ACBD5, MAP3K2, KLF12, UGP2, MMUT, RBL2, GBP7, MPDZ, PPP4R3B, SLC2A2, APOL6, RBBP9, SLC38A4, CYP4V2, DMGDH, NNT, ITCH, ADH6, GHR, GYS2, LARP4, MASP1, OTC, EHHADH,
CTSO, ENTPD5, CREBL2, ADH1B, KLKB1, ALDH5A1, AQP9, TAPT1, DBT, GNE, PBLD, ALDH6A1, FAM8A1, SEC24B, GRAMD1C, HAO1, TBCEL, RAPH1, ABCA6, MTHFD1, SORL1, MBL2, XDH, SCP2, PI4K2B,
NADK2, F13B, IPMK, AFM, FMO4, DHTKD1, SLC35D1, SUCLG2, SRD5A1, SLC46A3, AGMO, FMO3, ALDH9A1, SLCO1B1, A1CF, NUGGC, CYP2C9, PRRG4, CEPT1, GC, CYP39A1, STYX, F9, CLPX, KMO,
ACOX1, TLR3, ENPEP, IKZF5, ADH1A, CGNL1, WWP1, CBR4, SLC41A2, ALDH1B1, ATP11C, TEF, SEPSECS, ACADSB, PAH, ZFP1, ABCA8, SLC6A1, ACADM, TMX4, RALGPS2, KNG1, LPIN2, GLYATL1, SLC25A13,
ALDH8A1, HIBADH, CYP4F3, PON1, AC005336.4, BAAT, TMT1A, RAPGEF4, MYO1B, CYLD, AADAC, C1S, DCUN1D4, TTPA, THNSL1, AKR1D1, MTND4P20, ZBTB33, DPYD, HSD17B6, MTMR10, BLTP3B, ADH4, ADH1C, DPYS,
TPMT, PIK3R1, SLC16A2, TLCD4, GLYATL3, CFH, FOLH1, FGD4, BHMT2, CHN2, GBP4, NR1D1, CYP2C8, SETD7, KCND3, HSD17B13, CYP2J2, TUBE1, RNF125, CPEB3, GATM, SIRT1, MAPK8, TMEM170B, AADAT,
BCKDHB, GBA3, PPP1R3B, CREBRF, FGL2, PSD3, NIPAL1, EDNRB, ECM2, ALDOB, ATOSA, C8B, CDC14B, EFCAB14, CAT, SLC31A1, FNDC3A, IYD, IMPA1, RUNDC3B, KLHDC10, DDAH1, HLF, SLC17A4, HSDL2,
IFNAR1, GLYAT, BTN3A3, C6, SMIM14, DSG1, GIMAP8, ETNPPL, HRG, TOM1L1, IL1RAPL2, DTX3L, NR3C2, MIA3, PUS10, SLC2A12, GOLGA6A, COLEC10, ARID3C, ZNF680, SRD5A2, DIO1, NR3C1, PGM1, PRKAG2,
PCYOX1, UHMK1, OXR1, HSD17B4, GBP1, ST6GAL1, TUT7, TLR1, SP100, CYP4F2, RORA, CPED1, LRRC55, IFIT5, BCL2L13, ABCA9, PDSS2, CP, NDRG2, PLPP3, SLC35A3, MAOB, SFXN1, KCTD3, APBA1,
F11, TAB2, PPM1A, PIPOX, F8, ELOVL2, ARNT, SEC14L2, LMBRD2, LZTFL1, PDE3B, PEX19, SLC6A12, ABCB11, VWA8, IQGAP2, EIF4E3, GPBP1L1, CMTM6, TMEM131L, FAM149A, PATL1, SATB1, KAT2B, SLC10A1,
OGDHL, ZNF385B, GPLD1, ARID4A, TCAIM, SLC30A1, ACVR1C, PARP14, AHR, RANBP3L, SORD, TMEM106B, SMARCA2, DENND11, UROC1, UTS2B, ZBTB44, RIDA, ARK2C, TNFSF10, HNMT, TRIM22, CXCL12, FMO5, SERPIND1,
PECR, GOLGA6B, SOX5, DAO, HCFC2, GABPA, MON2, ALB, CYP2E1, FMR1, HMGCS2, FANCC, SERINC5, PARP9, AR, FBXO3, CEP120, SERPINC1, USH2A, DNAJC16, USF3, SLC1A2, MOGAT2, GLS2, BIVM

Transcription factor: NR1D2 (nuclear receptor subfamily 1 group D member 2)
